Gene set: Melanocyte (id:406)
Species: Homo sapiens
Database: Enrichr library HuBMAP ASCT plus B augmented w RNAseq Coexpression
Set type: marker genes of a cell type
Resource: https://hubmapconsortium.github.io/ccf-asct-reporter/

Genes (95):
- ADCY2 (adenylate cyclase 2)
- ADCYAP1R1 (ADCYAP receptor type I)
- ADGRB3 (adhesion G protein-coupled receptor B3)
- APOD (apolipoprotein D)
- AQP4 (aquaporin 4)
- ASTN1 (astrotactin 1)
- ATP1A2 (ATPase Na+/K+ transporting subunit alpha 2)
- ATP1B2 (ATPase Na+/K+ transporting subunit beta 2)
- BCAN (brevican)
- C10orf90 (chromosome 10 open reading frame 90)
- CADM3 (cell adhesion molecule 3)
- CADPS (calcium dependent secretion activator)
- CDH19 (cadherin 19)
- CDH22 (cadherin 22)
- CHL1 (cell adhesion molecule L1 like)
- CHRM1 (cholinergic receptor muscarinic 1)
- CNTN1 (contactin 1)
- CNTN2 (contactin 2)
- CPNE6 (copine 6)
- CRTAC1 (cartilage acidic protein 1)
- DAAM2 (dishevelled associated activator of morphogenesis 2)
- DCT (dopachrome tautomerase)
- DLGAP1 (DLG associated protein 1)
- EDNRB (endothelin receptor type B)
- EXTL1 (exostosin like glycosyltransferase 1)
- FABP7 (fatty acid binding protein 7)
- FAIM2 (Fas apoptotic inhibitory molecule 2)
- GFAP (glial fibrillary acidic protein)
- GNAO1 (G protein subunit alpha o1)
- GPM6B (glycoprotein M6B)
- GPR62 (G protein-coupled receptor 62)
- GRIA2 (glutamate ionotropic receptor AMPA type subunit 2)
- GRIA4 (glutamate ionotropic receptor AMPA type subunit 4)
- GRIK3 (glutamate ionotropic receptor kainate type subunit 3)
- HAPLN2 (hyaluronan and proteoglycan link protein 2)
- HHATL (hedgehog acyltransferase like)
- IGSF11 (immunoglobulin superfamily member 11)
- IGSF21 (immunoglobin superfamily member 21)
- KCNA2 (potassium voltage-gated channel subfamily A member 2)
- KCNJ10 (potassium inwardly rectifying channel subfamily J member 10)
- KCNJ9 (potassium inwardly rectifying channel subfamily J member 9)
- LGI3 (leucine rich repeat LGI family member 3)
- LGI4 (leucine rich repeat LGI family member 4)
- LRRC4B (leucine rich repeat containing 4B)
- LRRTM1 (leucine rich repeat transmembrane neuronal 1)
- LSAMP (limbic system associated membrane protein)
- LZTS1 (leucine zipper tumor suppressor 1)
- MAG (myelin associated glycoprotein)
- MAPK4 (mitogen-activated protein kinase 4)
- MCF2L (MCF.2 cell line derived transforming sequence like)
- MEGF10 (multiple EGF like domains 10)
- MMD2 (monocyte to macrophage differentiation associated 2)
- MOG (myelin oligodendrocyte glycoprotein)
- NKAIN4 (sodium/potassium transporting ATPase interacting 4)
- NRG3 (neuregulin 3)
- NRXN1 (neurexin 1)
- NTRK2 (neurotrophic receptor tyrosine kinase 2)
- NTSR2 (neurotensin receptor 2)
- OPALIN (oligodendrocytic myelin paranodal and inner loop protein)
- OPCML (opioid binding protein/cell adhesion molecule like)
- PCSK2 (proprotein convertase subtilisin/kexin type 2)
- PHF24 (PHD finger protein 24)
- PHYHIP (phytanoyl-CoA 2-hydroxylase interacting protein)
- PKNOX2 (PBX/knotted 1 homeobox 2)
- PLP1 (proteolipid protein 1)
- PMP2 (peripheral myelin protein 2)
- PPP1R1B (protein phosphatase 1 regulatory inhibitor subunit 1B)
- PRIMA1 (proline rich membrane anchor 1)
- PTPN5 (protein tyrosine phosphatase non-receptor type 5)
- PTPRZ1 (protein tyrosine phosphatase receptor type Z1)
- RBFOX1 (RNA binding fox-1 homolog 1)
- RLBP1 (retinaldehyde binding protein 1)
- ROPN1 (rhophilin associated tail protein 1)
- RXRG (retinoid X receptor gamma)
- S100B (S100 calcium binding protein B)
- SEMA6A (semaphorin 6A)
- SHISA6 (shisa family member 6)
- SLC35F1 (solute carrier family 35 member F1)
- SLC6A1 (solute carrier family 6 member 1)
- SLITRK2 (SLIT and NTRK like family member 2)
- SORBS1 (sorbin and SH3 domain containing 1)
- SORCS1 (sortilin related VPS10 domain containing receptor 1)
- SOX10 (SRY-box transcription factor 10)
- SOX8 (SRY-box transcription factor 8)
- SPARCL1 (SPARC like 1)
- SYNPR (synaptoporin)
- TCEAL5 (transcription elongation factor A like 5)
- TCEAL6 (transcription elongation factor A like 6)
- TMEM151B (transmembrane protein 151B)
- TMEM235 (transmembrane protein 235)
- TPPP (tubulin polymerization promoting protein)
- TRPM3 (transient receptor potential cation channel subfamily M member 3)
- TTYH1 (tweety family member 1)
- VSTM2B (V-set and transmembrane domain containing 2B)
- ZNF536 (zinc finger protein 536)
